Set: Vitamin B12 disorders
Species: Homo sapiens
Database: Harmonizome dataset WikiPathways Pathways 2024
Link: https://www.wikipathways.org/pathways/WP4271.html
Set type: pathway
Association: protein-pathway associations from curated pathways
Measurement: association by literature curation

Genes (13):
- AMN (amnion associated transmembrane protein)
- CBLIF (cobalamin binding intrinsic factor)
- CD320 (CD320 molecule)
- CUBN (cubilin)
- MMAA (metabolism of cobalamin associated A)
- MMAB (metabolism of cobalamin associated B)
- MMACHC (metabolism of cobalamin associated C)
- MMADHC (metabolism of cobalamin associated D)
- MMUT (methylmalonyl-CoA mutase)
- MTR (5-methyltetrahydrofolate-homocysteine methyltransferase)
- MTRR (5-methyltetrahydrofolate-homocysteine methyltransferase reductase)
- TCN1 (transcobalamin 1)
- TCN2 (transcobalamin 2)
